T follicular helper cell, thymus
Homo sapiens, Human Reference Atlas ASCT+B tables

Located in: medulla of thymus
Organ: thymus
References: https://doi.org/10.1126/science.aay3224

Gene markers (10):
- NR4A2 (nuclear receptor subfamily 4 group A member 2)
- FAM177A1 (family with sequence similarity 177 member A1)
- EIF4A3 (eukaryotic translation initiation factor 4A3)
- CCNH (cyclin H)
- IL7R (interleukin 7 receptor)
- FOSB (FosB proto-oncogene, AP-1 transcription factor subunit)
- DDIT4 (DNA damage inducible transcript 4)
- ALG13 (ALG13 UDP-N-acetylglucosaminyltransferase subunit)
- NDUFV2 (NADH:ubiquinone oxidoreductase core subunit V2)
- FLT3LG (fms related receptor tyrosine kinase 3 ligand)
